Organism: Sus scrofa
Source: Gene Ontology annotations
Aspect: molecular function
Evidence codes: IBA biological aspect of ancestor; IDA direct assay; IEA electronic annotation; ISS sequence or structural similarity

Genes annotated directly (3):
- PRDX6 (peroxiredoxin 6): enables, IBA; IEA
- EPX: enables, IDA PMID:10090740; IEA
- MB (myoglobin): enables, ISS

Genes annotated directly: enables, IEA (15):
- UPK3BL2 (uroplakin 3B like 2)
- GPX2
- GPX3
- GPX1
- DUOX1 (dual oxidase 1)
- TPO
- LPO (lactoperoxidase)
- SESN2 (sestrin 2)
- GPX6
- PTGS1 (prostaglandin-endoperoxide synthase 1)
- DUOX2 (dual oxidase 2)
- PRDX5 (peroxiredoxin 5)
- GPX4
- GPX5
- PTGS2 (prostaglandin-endoperoxide synthase 2)

Genes annotated directly: enables, IEA; IBA (4):
- GPX8
- GPX7
- MPO (myeloperoxidase)
- PXDN (peroxidasin)

Shown not to apply (1):
- DUOX1 : enables, ISS

Further genes annotated to more specific terms (17):
A0A287ASH7, A0A8W4F7Q6, ALOX5AP, CAT, CLIC2, CP, CPHL1, GSTA1, GSTK1, LTC4S, MGST1, MGST2, PRDX1, PRDX2, PRDX3, PRDX4, TXNRD1

GO term: peroxidase activity
Catalysis of the reaction: a reduced substrate + ROOH = an oxidized substrate + ROH + H2O.
Identifier: GO:0004601
Synonyms: peroxidase reaction
Parent terms: is a antioxidant activity; is a oxidoreductase activity, acting on peroxide as acceptor
Child terms with annotated genes: catalase activity (1); glutathione peroxidase activity (18); thiocyanate peroxidase activity (3); phospholipid-hydroperoxide glutathione peroxidase activity (4); NADPH peroxidase activity (1); peroxiredoxin activity (7); lactoperoxidase activity (4); haloperoxidase activity (1)
